Gene set: MP:0010182 decreased susceptibility to weight gain
Species: Mus musculus
Database: Enrichr library MGI Mammalian Phenotype 2017
Set type: genes associated with a phenotype

Genes (17):
Ikbke, Ahsg, Mark2, Clpp, Selenon, Hif1an, Pzp2, Gcgr, Pcna, Slc25a25, Pgf, Gpd2, Dok1, Ldlr, Hsd11b1, Agtr2, Foxo6
